Gene set: NHP6A
Species: Saccharomyces cerevisiae
Database: YeastEnrichr library PPI Hubs BioGRID 2018
Set type: interaction partners of the named gene

Genes (59):
AFT1, BZZ1, CBF1, CCR4, DDC1, DHH1, DSN1, GCN2, HHF1, HHF2, HHO1, HHT1, HHT2, HOG1, HPA2, HTA1, HTA2, HTB1, HTB2, HTZ1, MLP1, MLP2, MPT5, MSS4, NAB2,
NHP6B, ORC1, PDE2, PGD1, POB3, RAP1, RPA135, RPA49, RPB4, RPB5, RPF2, RPO26, RSC6, RTT107, SAM50, SGV1, SPT10, SPT16, SPT5, SRB5, SRP14, STH1, SWI3, TAF1, TFA1,
TFA2, TFB1, TFB4, TFG2, TUF1, ULP1, URA5, VAM6, YSC84
